microRNA set: CXCL1
Species: Homo sapiens
Database: miEAA, miRTarBase mature

microRNAs (3):
- hsa-miR-1-3p
- hsa-miR-27b-5p
- hsa-miR-124-3p
